# eye disease (part 1 of 2)

Organism: Homo sapiens
Source: Harmonizome dataset DISEASES Text-mining Gene-Disease Association Evidence Scores
Set type: disease
Association: gene-disease associations from automated text-mining of biomedical literature
Measurement: association by text-mining

An eye and adnexa disease that is located_in the eye. (Human Disease Ontology, DOID_5614)

Genes (4611):
RHO, RB1, VEGFA, MYOC, CDK4, CFH, CDK2, SAG, RPE65, PAX6, ABCA4, RBP3, CCND1, TP53, AKR1B1, RPGR, CRYGS, TGFBI, CDKN2A, CRYAA, CRX, PABPN1, CDKN1A, CRB1, LAMA3,
GUCY2D, BEST1, CD4, CDK6, HTRA1, AQP4, CYP1B1, OPTN, PDE6B, FN1, TGFB1, FGF2, TGFB2, INS, GJA8, RLBP1, DCXR, ALB, AIPL1, RPGRIP1, MITF, IFITM2, VSX1, RS1, LOXL1,
CASP3, NYX, PRPF31, CRYGD, NR2E3, NDP, E2F4, CEP290, NRL, USH2A, CDKN1B, RBL2, OPN4, SOD2, TNF, GJA3, RCVRN, CRYBB2, CRYAB, MRAP, ICAM1, CRYBB1, VSX2, RDH5, TULP1,
PRPH2, DPT, MYO7A, MMP2, ELOVL4, CRYGC, FOXC1, ROM1, IGF1, PLIN2, TIMP3, GRK1, CFB, RDH12, MMP9, AKT1, FZD4, CAT, CACNA1F, MIP, E2F3, PRCD, ESD, WFS1, NPTX2,
CHM, HEYL, CHST6, PLAT, CCL2, E2F1, TYR, WDR36, OPA1, PCNA, PITX2, TSPO, CCND3, GFAP, CNTF, BFSP2, KRT12, STK38, COL8A2, OAT, DNTT, IL1B, TJP1, FLT1, CD79A,
GPX1, JUN, ATXN7, MFRP, IL6, MDM2, MERTK, IMPDH1, ACE, CRYGB, CRYBA1, OCLN, CRYBA4, GPX4, TRPM1, GRM6, GPX5, FOS, OTX2, BAX, FOXE3, LCA5, CA2, OPA3, BDNF,
KERA, GPR143, CDK1, EFEMP1, TIMP1, TNFRSF1B, FLNA, PLG, CNGA3, HLA-C, PEX19, EYS, PRPF3, SLC4A11, PRPF8, DNAH8, CERKL, HBA2, FGF1, CCN2, RDH8, LYZ, POU4F1, NGF, HBA1,
USH1C, GLB1, BBS1, IKBKG, KRT3, HRAS, TICAM2, CRP, GUCA1A, CCND2, CAST, IL1A, CX3CR1, LUM, ATOH7, PDE6A, C2, RP2, TIMP2, HLA-B, PCDH15, COL18A1, EDN1, FTL, TYRP1,
LTF, NPR1, TLR4, BBS4, CD68, PGF, COL11A1, NPHP1, GUCY2C, CDH23, GALK1, GJA1, E2F5, SORD, PARP1, GLUL, TSPAN12, PLEKHA1, COL2A1, ARL3, KIF21A, MMP1, C3, CRYBB3, LTBP2,
FBN1, CNGB3, GSR, ENO2, PITPNM1, GNAT1, LRAT, MFN2, BFSP1, GREM2, NOS3, RBBP4, KDR, HCCS, KCNJ10, SLC6A1, GUCA1B, THBS1, MBP, PITX3, PTGFR, THY1, FBXO7, KCNV2, CYCS,
RP9, CRYBA2, GSTA4, GSTA3, MTHFR, HMCN1, GSTA2, CNGB1, GSTA1, ACKR1, RP1L1, CFHR3, SST, ITGAM, CXCL10, DECR1, AIF1, GNAT2, CABP4, DCN, LRP5, FASLG, MOG, STAT3, TNC,
CA4, LIM2, SEBOX, CD34, RCC1, TF, ANGPT2, EDA, APOE, HSF4, CP, LTBP3, HIF1A, HLA-A, CXCL8, UBIAD1, ANXA5, SMARCA2, SOX2, FTH1, BBS2, MNX1, AXL, PCARE, F5,
MYBL2, MLANA, MMP3, VCAM1, WT1, ZNF469, H3-3B, H3-3A, H3-7, CFHR1, CDC25A, HDAC1, PDE6G, GPR179, STRA6, RIMS1, TAC1, POMC, RD3, SYP, CA5A, TACSTD2, CALB1, CAPN2, NARF,
PITX1, ID2, MYOD1, CDHR1, SERPINF1, HSPA4, NHS, SIX6, CRB2, NPHP4, CYP4V2, RAB8A, MTOR, NR3C1, RING1, PTCH1, CCR2, IQCB1, TLR2, GJB6, GUCA2A, PPARG, USH1G, CARD17P, NXNL1,
PDC, AIFM1, ARL6, G6PD, FAM161A, CDKN2B, BCL2L1, SRC, GPNMB, GAPDH, AK6, TTR, PTGS2, IFNB1, CSN1S1, GDNF, OPTC, MBD5, ELANE, NES, APPL1, PHOX2A, IL2, TLR3, EIF2AK3,
SKP2, HDAC9, FGFR2, DHX9, BMP4, CD44, POU4F2, CDKN1C, LCN1, SNRNP200, LCK, AHI1, ADCYAP1, HSPG2, F8, PDE6C, IL1RN, IL4, DCT, MATK, NTF4, ACTG1, CA14, IMPG1, DSE,
PDGFB, UNC119, CCNB1, IL10, TNFRSF1A, BCOR, PALS1, AHR, SMAD2, GALT, BEST2, MYC, ALMS1, MPO, PITPNM2, CCNE1, PTER, ABCC6, ESCO2, ATP7B, RNGTT, NOTCH1, ESR1, HYCC1, WHRN,
LACRT, NMNAT1, MKKS, NF1, EGFR, ANGPT1, IGFBP3, ANGPTL7, PER1, SIX3, SLC1A3, VWF, CASP9, MAF, GSK3B, BBS5, PBK, CTSC, CLRN1, GSN, MUC5B, SERPINE1, HMOX1, ACTB, CASP8,
CA6, CDH1, LMX1B, BBS12, HEY2, ADGRV1, SRBD1, SIX1, PTGDS, C1QTNF5, CXCL12, VEGFB, GJB2, IMPG2, EPYC, SHH, ZNF644, GDF6, CXCL9, CCR5, CNNM4, BDP1, NLRP3, F2, SMARCA4,
COL8A1, TTC8, MAPK8, PRB3, MFN1, DDT, IFNA1, SPARC, PLEKHA7, AQP5, NOD2, PRSS21, CAV1, SKP1, TXN, GCNT2, CA13, CHKB, SERPINC1, PDE6D, LOX, PTPA, SIRT1, CAV2, OCA2,
OCRL, MYD88, PDYN, LGALS4, SELE, E2F6, BBS10, CD80, BBS7, PTEN, CA12, CDK7, RNASE3, PPT1, BMP8B, CLDN5, ACP3, CFI, AGER, RPGRIP1L, TMCO1, CCNA2, CCL5, RAX, CLUL1,
XG, PCMTD1, MMP14, OLFM2, ARL2, CREB1, DHDDS, TFEB, DEK, TUB, PRL, CDK9, LIPC, UST, CCNDBP1, NGFR, CDH5, NRP1, CCL3, ALPG, ALPP, ALPL, PROS1, HLA-DRB1, CA7,
MLXIPL, CD46, PANK2, MYH9, MAPK14, TMEM114, RGR, IL17A, KDM5A, GSTM1, CDKN2C, TOPORS, PAX2, PER2, PRTN3, COL4A1, PRR4, PHB2, SDCCAG8, B3GAT1, SPATA7, TSHR, ATM, TMEM126A, PPP1CA,
GSTT4, CLN3, GSTT1, CDK5, CERK, MAPK3, RAB3GAP1, CALM2, CNTLN, CFHR4, DAND5, CRYGA, CDKN2D, CALM1, FOXP2, LYVE1, CIB1, NUB1, CALM3, AGTR1, PSMD10, SMAD3, MYOG, FSHB, SFRP1,
EDN2, FMOD, AQP1, PPEF1, RRH, HSP90AA1, FOXP3, VEGFC, PRPF4, FSCN2, FBLN5, CRYZ, CASQ1, SLC4A4, EIF6, ARR3, STK38L, SUB1, CD59, ATF4, RASGRF1, TULP3, MYCN, CSF2, ABHD12,
ADAMTS10, CCL11, CXCR3, LAX1, EPHA2, LMNA, CA5B, PROM1, CAPN5, E2F7, PRRC2A, BIRC5, DHFR, HRH1, NF2, ZEB1, CA8, SDR9C7, PHYH, RAP2A, TAC4, HMGB1, ARID4A, CDK13, TFRC,
CTSD, HSPA8, GUCY2F, PVALB, CHML, GCDH, HBP1, CHN1, CA1, CCR3, DES, CHKA, OPN1MW, NPHP3, C5AR1, NFIC, PSIP1, STAT1, RAC1, CA3, ATF6, NFIX, OLFM3, CADM1, VCAN,
BCHE, GJD2, MCOLN1, TFE3, PSENEN, CDH2, HSPD1, CASQ2, ABCA1, RAC3, EP400, IL2RA, VIP, CR1, NTF3, NDUFA1, P2RY2, IL1R1, CTSS, RIPK1, ZHX2, CNR1, RAB27A, DDIT3, GTF2B,
EGR1, TDRD7, GYPC, ST18, CHMP4B, F13B, APOB, C19orf12, NPS, MIF, KLHL7, TMTC1, TPT1, EDNRA, SERPING1, TG, COCH, B2M, CTLA4, MET, KRT18, KIF14, CD40, CC2D2A, PMEL,
ATP6AP2, HEPH, CLU, PTGDR, MAP2, BGN, TH, GNB1, TBCC, BLOC1S6, SMOC1, CDC6, FRMD7, SEMA3A, MTRFR, ENO1, NID1, RPS6KB1, IRX3, FLVCR1, PON1, PIDD1, MMD, SP1, IRX6,
SELP, NOG, MCM7, SCARB1, TAT, TRH, XIAP, TFEC, CCL4, EDNRB, SUV39H1, NFE2L2, BCL2L11, MMP8, PDGFC, TTPA, ELOVL5, OPN1SW, SPG7, EFNA5, EPO, SRPX, ALDH1A3, CHEK1, CMA1,
LRIT3, ANG, FAM20C, TFPT, PYCR1, BCL2, IGF1R, FOXC2, DNAJB12, GABPB1, TLR9, CCNE2, CD55, HLA-DMA, GOLPH3, CALCR, DNMT1, WDFY2, NELFCD, ABCG2, SLC16A12, SRCIN1, VLDLR, NXNL2, DHX30,
FRZB, CLDN7, GSS, CXCL1, MGST1, MMP10, SKIC2, RFC5, LTA, AR, ANK1, CA9, KNG1, ASB10, ERBB2, FGFR1, CLDN1, MC1R, TMTC2, CST4, TENT5D, HSD17B1, DNAJB1, TGFB3, TRIP11,
SDCBP, SEMA4A, JAG2, MIR184, MKI67, OPN1LW, MAK, SMAD7, RFC3, BMP7, CRB3, HK1, VAX2, TLR5, F3, APAF1, HVCN1, H4C3, H4C2, H4C1, H4C6, H4C5, H4C4, H4C12, H4C11,
H4C9, H4C8, H4C15, MPDZ, H4C14, RAI2, COL1A1, PDE5A, H4C13, H4C16, CYP11B1, PAX3, KLK15, CDK11A, MGAM, IGFBP2, TRRAP, FGF7, SIX5, SLC50A1, VAX1, PRPF6, AGBL4, SHROOM2, PIAS3,
HSPA5, EBP, DR1, POLR2B, YY1, AOC3, DNM2, CFAP418, NCAM1, CASP7, IFNA2, KRAS, CLN8, ESAM, CASP14, ADAMTS18, CCDC126, TGFBR2, DNASE1L1, CYBB, COL5A1, TERT, CASP2, ELN, KEAP1,
TRIM37, DHDH, EPOR, BPIFA2, KCNMA1, PHB1, RFC4, SOCS3, BEST4, LMLN, RFTN1, CALB2, TXN2, TEN1, NOA1, CBS, GABRR1, ADAM9, GK, CLCN7, CCN1, CISD2, PPP1R12A, DICER1, PRDX6,
RBAK, SLC17A7, POC1B, SUCNR1, ROBO3, APOA1, JAK2, INSR, AIRE, CAMP, ELP4, CCL13, CFHR5, TBP, PLAU, CFHR2, PITPNC1, ZFYVE26, CREBBP, RBBP9, PARL, MDM4, SIL1, GRIA2, CXCL2,
DGKZ, PPARA, JMJD6, CHMP4A, GSTP1, B3GLCT, MUC16, IL17RC, CD36, MBTPS1, GADD45G, HLA-E, SMAD5-AS1, GSAP, MED4, TGM1, RET, RBFOX3, MS4A2, HP, PDE6H, SOCS5, MAP4, ATG5, DPYSL5,
CST3, TYRO3, INVS, ADSL, CLDN19, MPIG6B, CX3CL1, GADD45A, EIF2B4, LEP, FIZ1, TAF8, MSRA, OSCAR, ALLC, CTNND2, CCDC66, HPR, LDHA, SLC25A16, SLC2A1, IRS1, GCG, OTX1, TCIRG1,
TP63, TFAM, TGM2, LY96, OLFM1, ROBO4, VIM, SLC24A5, ID1, PPP2CA, RBL1, NOVA2, CD40LG, CD69, CD86, FGFR3, MDH1, BMP2, LIN9, GRIA4, ARHGAP6, HSPA1A, NIN, MYLK, TBK1,
VANGL2, NPPA, ADAMTSL4, E2F8, MKS1, HSPA1B, TST, ALDH3A1, ADM, SLC7A4, SERPINB1, ERBB3, TCF4, SRY, SAP30, RNASEH2A, EFNB2, COL11A2, FUS, COL11A2P1, MARS1, IGFBP1, REN, JDP2, PRKN,
SBK1, CXCL11, CSF1R, PART1, SMYD2, AATF, NEFH, BRCA1, PROX1, VPS13B, RFC2, CHAT, NDUFA3, SYBU, OFD1, SPP1, TAP1, P2RX7, ATIC, CCNH, OR2AG1, HMGCR, RBBP6, SCARB2, TMEM67,
MEIS2, ROCK1, COL4A2, CCL20, IFT140, HMOX2, MPPED2, PITPNA, ZIC2, PLA2G6, RBP4, CTSA, HSF1, CDH11, RBP1, BTAF1, ECT2, PALM2AKAP2, MORF4, F10, PTH, LARS1, OPN1MW2, IVL, NRAS,
NDEL1, SRD5A3, ADORA2A, LCAT, LDLR, DNASE2B, SHISA6, PRELP, MAPT, RFC1, PRDM2, GPX3, FBLN2, SNX3, GRIA1, FYCO1, ADCY2, FOXO4, HFE, LIN54, PLA2G1B, GPR158, CD99, LGALS3, LHX2,
IGF2, EMP2, HSPB1, WDR19, XPOT, PGK1, SLC24A1, OTC, GLDN, KARS1, ITGA2, DHCR7, PISD, CDC42, RHBDL1, HGF, HOXA1, PRDM5, KIF13A, FZD1, DDX1, MUC4, LAMA1, PLXDC2, BRCA2,
H2AX, SOX10, RXRA, GAS7, ADORA1, RPL34, CCDC28B, NPY, EFEMP2, CBARP, DYNLT3, ARF4, NEUROD1, MFAP2, MDH2, DNMT3B, SPHAR, LINGO1, ARRB1, XPO1, COL1A2, MMP13, COA8, SNW1, OGFR,
XBP1, BSG, CAPN10, MINK1, C3AR1, ATP6V0A2, LTBP1, SLC5A6, LPCAT1, SECTM1, OSTM1, FRMD6, AGK, PPP5C, DDX47, GOT2, STAT6, CTSB, MAPK9, CLN6, PRF1, SALL1, PTGER3, TOB1, CTSF,
MCM8, NELFE, ALDH1A1, CCL17, OR1E1, IFT88, CPVL, ITGAL, EIF4EBP1, DCDC1, BRWD1, FEN1, MEF2C, A1CF, TBC1D17, HAND1, ANOS1, CRLF1, TLR1, NOL3, KIF3A, MAP3K5, PPP2CB, REV3L, FBXW2,
MTMR10, TULP2, CHRDL1, PPP6C, ATP2B1, HBB, BSN, WRN, ARL13B, SLC17A5, ERG, MUC1, MAP1LC3B, GGT1, CHI3L1, LIN52, OTUD7A, DOCK3, CSNK2A1, ADRB1, RAC2, VCL, SRSF2, FBLIM1, FLVCR2,
MMP7, TKT, NRTN, BAK1, SAA1, NID2, FBN2, TES, LPA, PPP1CB, FYN, IL3, HNF4A, STS, FUT2, S100A4, EFTUD2, KRT14, KAT2B, COL4A3, THBS2, GUSB, GAS1, MAP1B, AQP3,
PPP3CC, S100A8, DKK3, ACAN, RHD, SBF2, UHRF1, MYO6, MBTPS2, ADORA3, PPP3CB, SNCG, CD276, NDUFA5, SRSF3, TCF3, IDO1, SPI1, POMGNT1, DCX, LIG3, GH1, S100A9, PPP1CC, IRF6,
IL27, SLC35D2, KIFC3, TANK, GOT1, CD163, CXCR2, LRP6, ADRA1D, PRKCG, CDC25C, DNM1L, CCR1, ODC1, PPP3CA, CYP27A1, CDON, GNA15, CST1, RDH13, RECQL4, SCGB1A1, ZNF692, ACHE, NOS2,
EI24, MYO3A, SYK, TAS1R1, SLC23A2, VDR, FAM161B, GAD2, IGFBP5, CCL22, BTD, CHRD, DIAPH2, FOXF2, SERPINA4, RARB, SCG2, BMI1, BANF1, AMD1, PMM2, PIGF, CKAP5, FOXO1, DOCK9,
PIK3R3, VANGL1, ACO2, PPEF2, DGKQ, HBEGF, TP53RK, PTPN11, OSGEP, MYF5, KCNIP3, REL, GH2, GCLC, FADS1, NCK2, SALL4, PDGFRA, INPP5A, TGFBR3, VASH1, GLO1, RAB3A, HINT1, LOXL2,
CTRL, MAB21L2, NCAN, DMBX1, MTM1, HBD, FOXL2, ISL1, RAB1A, PYGM, NRP2, ARSI, SLC7A14, CDC7, TOP1, PPIG, OGT, FNBP4, PCOLCE2, HS6ST3, MECOM, POU6F2, NCAPD3, KYAT1, TXNIP,
RAB3GAP2, TRAPPC6B, ZNF81, GNA11, CALCA, CDR2L, MYB, USP4, CCNT2, MCM2, SRRM1, CFP, NR2E1, TBCE, VIPR2, ERCC2, DMPK, ITGA4, SETD1A, DLL4, CACNA2D4, MPP4, ZNF558, SRSF5, SPG11,
PSMC6, ELOVL2, SDC2, PTPRG, CNOT3, RHOD, ATF3, SIGMAR1, ACP2, TFAP2A, EZR, ILK, NFATC1, TNS1, CLDN11, FDX1, LZTFL1, NFKBIA, KRT8, PGR, CFD, TENT5A, PKD2, GAP43, CHRM1,
CD22, SERPINH1, RNASE2, FLG, TFDP1, KLKB1, MYEF2, CRYGN, TRPV1, SSTR2, HLA-DPB1, USE1, KCNJ12, WDR11, NRN1, ISL2, HDAC2, LHFPL5, FNDC3B, DLL1, PDGFRB, WARS1, SLC23A1, MSN, AGT,
THOC1, MAPK1, CNGA1, PRDX5, SDF4, SLC24A2, PCDHB10, RBBP7, OGN, RSPO1, PTPRC, TYMS, FKTN, PXN, KLHL27, SMOC2, MAG, UCP2, TIMM8A, EHBP1L1, CAPNS1, FNBP1, MAOA, CHRFAM7A, EXOC6,
FBLN1, TGFBR1, GPR161, HPX, STC1, LATS1, CXCL6, POLG, NDN, TSEN54, EIF2S1, S100B, EYA1, NOX4, PADI2, MRFAP1, SMAD4, KITLG, ALK, RERE, WIPF2, XRCC1, WNT3A, POU3F4, GRWD1,
OPRM1, COX5A, UACA, ALX4, PNMA2, KLHL17, MIRLET7B, NOS1, SUMF2, TPM1, CABIN1, MICA, PRICKLE2, SELPLG, F12, INPP5E, ROCK1P1, PIN1, STAP2, PITPNM3, CDT1, UMODL1, CORO1A, RBPJ, FOXQ1,
FOXD3, TNMD, GPR135, CLCN2, GPR157, FHL3, LAGE3, RNF113B, CS, DYNLT1, APLNR, KMT2A, BLTP3B, GNGT2, CTSL, CYP1A1, HTN3, DTHD1, GLB1L3, OGFRL1, RP1, IGSF21, IL18, ZMPSTE24, EXTL3,
CREM, ADGRL3, DGKA, THBD, FKBP1A, PFN1, SLC45A2, SLC16A8, KDM6A, IRF1, SLITRK6, HMGA2, COG2, SYNRG, AANAT, ARG1, MATN2, ERN1, PON2, LEF1, ANXA2, ANXA1, TP73, DOCK11, BAG1,
GLS2, PSMB5, TPO, CARD10, WNT5A, TNFAIP6, AKR7A3, CD19, C1QBP, CALD1, TPSAB1, PPP4C, CNBP, KLHL20, ZNF266, IL13, TNFSF10, SLC4A10, CNOT2, SLC1A7, LORICRIN, ZNF222, CTNNB1, APOA4, ZNF513,
ZNF408, BCR, KLK1, SMARCB1, RADIL, MFSD6L, DNAJC24, GLB1L, PRPS1, TSHZ2, IMMP1L, DEPDC4, ERP29, SEMA7A, SAA2, P2RY14, TMEM216, GAN, ZKSCAN7, FLT4, NCOA2, ZP4, BCO1, JAK3, NGB,
RAB39B, APOH, MSRB2, DKK1, B4GALNT2, CYP4B1, ID3, RDH10, BAG6, ESRRB, BIRC6, TMEM63B, TBCD, ANGPTL4, IGFBP6, AADAT, NBPF1, MME, TRPM3, CCNG1, EXT1, IGFBP7, LAMP1, CASK, ZNF629,
ZNF569, ZNF763, ZNF501, DEFB4A, RHOA, FGF10, RCBTB2, CTDP1, FOSL1, SH3PXD2B, PF4, LAMB4, GLS, CAPN1, TDRP, MCM6, EIF2B3, PKM, FUNDC2, INO80B, MINAR1, HSD11B2, CANX, SSTR3, RNASE7,
EMC3, CHD7, PRMT3, MGP, BLID, KIR2DL4, HAMP, POLDIP3, C4A, MYO5A, UBE3A, CXCR1, SPSB1, ALDH18A1, CLEC11A, PATJ, UCP1, GABRR2, CRYM, DAG1, SEC14L1, AURKB, PDIA5, RELA, CUL1,
ZNF44, RASSF3, GPR75, VSIG4, MARK3, CHRNA4, TNFRSF18, JCHAIN, PDZD7, VAV2, PLVAP, CNOT8, ADAMTS1, FZD6, ARHGEF16, TMEM182, IKBKB, MVB12B, CAPZB, ARPP21, NPY2R, HLA-DQA1, CTCF, VHL, RAB27B,
VRK1, BACE1, KRT15, SCP2, DHX38, HJV, LGR4, RALA, MATN3, GPR32, MTPAP, SLC6A6, CCDC27, TNFSF18, S100A7, RTKN, C12orf57, RND1, PTTG1, ODR4, KLHL23, MTERF3, SMUG1, HMGCLL1, INSM1,
UCHL3, ANP32A, SMARCA1, COL13A1, HDAC3, HRG, PRMT5, SMYD1, BBC3, PDLIM1, NAGPA, AP5Z1, FGF19, SLC4A7, RICTOR, SLPI, RPS6, AQP9, ZDHHC23, BCL6B, COX7B, SELL, ZNF674, CCNC, LYST,
CUL2, PSD, CCR7, AOC2, SCGB2A1, CCL4L2, PRDX2, TFR2, PFN2, LGALS1, MXD3, PROM2, IL6R, TIMM44, EPCAM, RBM39, CUL7, COL4A4, HSD11B1, RBBP8, NEFL, TSC2, UBTF, DDIT4, TBC1D7,
DSCR8, TMEM70, ATXN3, HNF1A, CCL4L1, LRP2, ABCA12, MC5R, AKR1A1, HACL2, DUSP26, H6PD, OSM, LST1, NFAT5, NCOR1, KCNQ5, SRP72, C12orf56, SAMD5, MRPL47, RAB42, HLA-DRB5, OR10K2, DMD,
KCTD5, NINL, BMP6, ELAVL1, SERPINB2, TNFRSF21, LAP3, MEN1, PLCB4, CISH, MREG, EPHA4, TMEM217, SOX1, MAP1A, HESX1, ADAMTS9, BMP5, PYGB, SCYL1, PTPN12, PPM1D, KDM5B, ATF7, HSPB8,
PRRG4, KLF13, HPGDS, INTS11, TTC36, FRK, PYGL, BBS9, NECTIN1, CCL7, IRAK1BP1, CLIC1, PCM1, RDH11, SLC9A7, FGF5, MEFV, RAB28, UNC5B, LCT, GDF3, SOD3, TBC1D21, CCDC167, ZNF343,
OGG1, SLC48A1, DDAH1, MSRB1, COL9A1, EDN3, PAX7, GSTM3, CD5, C1QTNF9B, RBFOX1, TIAM1, TBCCD1, NPAT, IGHA2, PEX10, TSLP, UBR4, LIN37, KLF4, UNC119B, HRC, SZRD1, EEF1A1, DSG3,
PTMS, LTV1, SNTB1, MLPH, GPT, GGT2P, HLA-DQB1, EHF, ADH5, ZC3H11A, CEBPD, AVP, CARHSP1, MTMR2, POU4F3, ALDH3A2, EARS2, ERCC6, VAV1, SEMA6A, ITGA1, POU3F2, CLCN6, DRAM1, GPHA2,
CYP1A2, SPTBN1, TBL2, IGF2-AS, RTN1, POU5F1, CTSV, CSPG5, OR6B2, SACS, ESR2, AVIL, SCX, TACR1, CEP97, AQP12B, DYNLL2, OCM2, PRRG3, SOCS1, CCDC102A, NBPF12, CHST7, LTB4R, CHRM5,
CIB2, DCAF7, NMT1, MIR17, CLVS1, HMX1, VAV3, RAB2A, EPX, SLC16A4, SLC5A7, NBAS, LAMP2, PPFIA2, IRAK4, SLC5A8, BUB1B, ZNF41, MIB1, SURF1, CXCL5, POU5F1B, SLC19A2, IDH2, TEX28P2,
TEX28, PTPRJ, NR0B1, CTXN2, MFF, PRIMPOL, OR2B2, MT-ATP8, PRG2, SACK1H, PYDC1, PRELID1, DTNA, MEGF6, CTNNBL1, TMEM9, CNTNAP2, KCNAB2, BMP2K, NDUFB9, POU2F1, CPNE6, RNF34, RPTOR, C4B,
POLK, PCP2, PTGER4, CTC1, ADGRG1, DUSP11, EFNB1, CETP, GLYATL1, DEFB1, BLTP1, PTK6, CALCRL, IPO5, STMN4, GCNT4, TMEM98, SOX30, COTL1, AURKAIP1, TRIP12, SLC22A7, WDHD1, CTU2, IVD,
ITIH2, HNMT, AGBL1, AFM, COL15A1, TMEM74, AGFG2, CFAP74, LOXHD1, CLN5, ARHGEF15, LAMB2, RPIA, OR10T2, MFSD8, AFAP1, MLLT1, MIRLET7E, BCAP29, TBKBP1, DTWD2, ECEL1, TM9SF1, ARRB2, SRSF9,
CHIA, UFSP2, IGHE, CPNE1, SYCN, DCLRE1C, GCNT1, UROS, AGTR2, PAFAH1B1, NADK, H3-5, DMXL1, SLC38A8, ST3GAL5, SGF29, POMT2, AQP7, ERG28, DUSP22, RAMP2, SLC22A9, PAF1, SPTBN5, PLA2G12A,
RGS11, AMTN, UBE2A, SLC44A2, SCP2D1, AREG, KCNJ13, SIX2, FAM3C, SIM2, RNPC3, PRKACB, GLYR1, FGF17, EED, SLC30A2, MTHFD1, SSNA1, S100A12, OVOL2, POMT1, XPNPEP1, PSG5, IER3IP1, CYP2E1,
ADM2, SLC1A1, COL9A2, ZBTB14, ADCY8, GHITM, GNB2, PLPPR4, GPR34, GLRB, PSD4, DYNC1I2, ITSN2, ZC3H13, DPAGT1, BTC, PLA2G2A, OMG, FPR1, PTGDR2, SULT2B1, SAE1, VAMP5, GPR17, PER3,
FGF13, C1orf167, CXCR5, ALDH7A1, CLPTM1, CNIH2, IRF5, C7, ABCB6, CREG1, NKD2, MT4, CD200, TTC33, EHD1, RASSF5, GABRB3, NDUFS3, PRAMEF20, PHGDH, RHOJ, DLGAP1, APOLD1, GIN1, PHIP,
LIMK2, FTMT, KDM2B, LYNX1, ACOT13, DOCK7, ADCY10, STAB2, MUC7, MIR98, CD200R1, RPN2, ACVRL1, ABCG1, FKRP, STAB1, CACNA1B, APOA2, GLYCAM1, EIF3K, ITGB1, PAM, EMILIN2, GATAD1, RABGAP1,
HS3ST4, TNFSF4, IFNA4, KRT4, CHST1, SH2D1A, TNFAIP3, ENTPD5, SOX3, TPP1, CEP135, DXO, NDUFS2, CMSS1, PADI1, NMS, ITGB4, ASPA, ACER2, RNF8, STIP1, SPINK5, ABCC5, SCPEP1, NKD1,
AKAP5, GTF3A, IK, PKD2L1, HACD3, MARK1, SCRIB, PDP1, FGF8, SLC3A1, DCLK1, SPATA21, CSTB, IFNA10, TDRD9, GPANK1, AGGF1, CHSY1, CHST5, BTBD3, TRIM21, ABLIM1, HOXB1, F2RL1, XPO4,
WNT11, YARS1, SPRR1B, MYOM1, SNX16, THEM4, RGPD1, CBX6, PYCR2, PYCR3, LIN7A, HNRNPH3, APEH, ATL2, NLRP1, ASPH, GLMN, STIL, PTX3, LUZP2, TIMM13, FHOD1, SLCO2A1, SHE, SMAP1,
CASP5, COMMD6, TP53INP1, RTN4, MAPDA, IHH, SYT7, CRLF2, OMD, IBTK, SLC16A3, SKIC8, FDXR, SLC7A1, CCL15, NDC1, DEFA5, RAB11FIP4, ABHD2, CARD8, RAB22A, ZFYVE1, PTPRF, DEFA6, RAB2B,
GDF11, STARD3, EVC2, AOAH, KIAA1671, GSG1L, ATP10A, BCO2, PRNP, PKP3, FEM1C, APCS, PPCDC, TIE1, AMBN, SERPINB8, MS4A3, CNTNAP4, ZBTB17, NFKBIZ, VIT, RYBP, AMELX, ADRA1A, PADI3,
ZIC5, GRIN2B, KCND3, SLC3A2, RNASE1, SEPTIN8, CDK16, MIR214, MSR1, PPP3R2, UBR1, USP11, EPHX1, CLSTN1, PAX1, SLC7A3, ADORA2B, MMUT, IDS, DSC1, IL33, AK1, CMPK1, CD274, COG6
